Organism: Homo sapiens
Source: Enrichr library PFOCR Pathways 2023
Set type: genes read from a pathway figure of a published paper
Resource: https://pfocr.wikipathways.org/

Genes (13):
- AIM2 (absent in melanoma 2)
- BAX (BCL2 associated X, apoptosis regulator)
- BID (BH3 interacting domain death agonist)
- CASP1 (caspase 1)
- FAS (Fas cell surface death receptor)
- GPX4 (glutathione peroxidase 4)
- MAK (male germ cell associated kinase)
- MLKL (mixed lineage kinase domain like pseudokinase)
- NLRP1 (NLR family pyrin domain containing 1)
- NLRP1B
- NLRP3 (NLR family pyrin domain containing 3)
- TAB2 (TGF-beta activated kinase 1 (MAP3K7) binding protein 2)
- TRADD (TNFRSF1A associated via death domain)

Set: PMC7766597 F1
Study: PMC7766597
